GO term: lipase activity
Species: Candidozyma auris
Database: Gene Ontology annotations
Description: Catalysis of the hydrolysis of a lipid.
Identifier: GO:0016298
Parent terms: is a hydrolase activity, acting on ester bonds
Child terms with annotated genes: triacylglycerol lipase activity (20); phospholipase activity (11)
Aspect: molecular function
Evidence codes: IEA electronic annotation

Genes annotated directly (1):
- B9J08_002975: enables, IEA

Further genes annotated to more specific terms (31):
- B9J08_002814
- CJI97_003560
- CJI97_004174
- B9J08_004173
- B9J08_002377
- CJI97_002870
- CJI97_003945
- B9J08_004175
- CJI97_004240
- CJI97_001490
- B9J08_003171
- CJI97_004220
- CJI97_004013
- B9J08_004156
- CJI97_000133
- B9J08_003621
- CJI97_001922
- B9J08_004111
- CJI97_004241
- B9J08_003486
- CJI97_004237
- B9J08_004176
- CJI97_003694
- B9J08_004010
- B9J08_004259
- B9J08_004858
- B9J08_004177
- CJI97_004239
- CJI97_004236
- B9J08_004172
- CJI97_005462
